Organism: Homo sapiens
Source: miEAA, miRTarBase mature

microRNAs (12):
- hsa-miR-138-5p
- hsa-miR-15a-5p
- hsa-miR-185-5p
- hsa-miR-211-5p
- hsa-miR-3160-3p
- hsa-miR-4487
- hsa-miR-483-3p
- hsa-miR-548q
- hsa-miR-556-5p
- hsa-miR-558
- hsa-miR-6089
- hsa-miR-8064

microRNA set: IL10RA
